# ZNF585A (zinc finger protein 585A)

Organism: Homo sapiens
Source: ChEA3 tissue library, lung
Content: genes co-expressed with the factor in samples of this tissue

Co-expressed genes (300):
ZKSCAN3, PATE4, ACSM2A, ZNF480, EPPIN, AP002962.1, NXNL2, ALG11, LINC02898, GADL1, RP1-76C18.1, GLIPR1L2, EYS, XKR9, SLC22A25, CCDC122, ZNF519, RP5-1000K24.2, HTRA4, LDHAL6CP, DYNAP, CCDC169, RDH16, TECRL, CYB5R4,
FAM47E, GSG1, RP11-402K9.1, FAM221A, CRYBB2P1, POTEC, RP11-74M13.4, MTRFR, RP11-308D16.2, UTS2B, HTN1, C4BPB, ZNF670-ZNF695, AC008072.1, KCNB1, REDIC1, RP11-526A4.1, EFCAB3, PARP15, CYB5R5, CECR7, LRRTM4, RP11-153M7.3, RPL3L, UNC80,
EFCAB6, IGFL4, GYG2P1, SHC4, RP11-307A17.2, RP5-1063M23.3, PCDHA4, MGAT4C, ZNF471, AL023806.1, CYP46A1, TBC1D32, OR4A14P, CHP2, CFAP69, ANKRD20A3P, MYLK3, NME7, ZC3H11D, RP11-749H20.3, ZNF429, MED9, HTN3, CCDC30, PGBD2,
ZNF493, CCDC125, ACOT11, ZSCAN30, GALR1, L2HGDH, FGF13, FAM228B, PACRGL, PGM5P2, ANKRD20A8P, RP11-10O17.1, ZNF793, RP11-9J18.1, SRD5A1, OPHN1, RP11-536C10.3, C4orf36, INO80C, ZNF788P, TMEM182, MTO1, ASB3, CYSLTR1, TMEM212,
DPY19L2P2, TCAF2, RGMA, ERVW-1, UGT8, SLCO1A2, NIBAN3, CT476828.21, CT476828.5, CCDC90B, STK33, RP11-47I22.4, HERC2P8, RPS6KA5, DUX4L19, SERPINA10, KLHL33, HELB, APOL4, AC073333.1, STK3, HERC2P5, REXO1L1P, TMEM192, RP1L1,
MCF2L2, A1BG, CCDC148, TEX9, SCART1, ASPA, KIAA1328, CES3, CAPS2, ADAMTSL3, RP11-484L7.2, FOXD4L5, SULT1B1, GNRHR2, FBXO15, CCDC127, SULT1C5P, ADH4, SPTLC3, TPH2, ATP10B, ABHD12B, KPNA5, DUX4L26, ORC4,
MROH7, OPRM1, SPINK9, FAM186A, CLN5, C15orf40, SPP2, METTL21A, ANKLE1, ZNF506, RGSL1, DDHD1, ANKRD20A19P, ZNF562, WTIP, MYORG, KIR3DX1, DNTTIP2, HLA-L, ZNF780A, CFAP92, SKINT1L, DELEC1, ODF2L, PDE6A,
RASEF, SPATA6L, FAM135B, CT476828.20, INTU, MAB21L3, ABCC9, MIPOL1, KIAA2012, FSIP2, TBC1D8B, TSSC2, CPN2, ACSM2B, SLC14A2, LRTM3, THUMPD1, CTD-2554C21.2, DNAH8, LCLAT1, TOGARAM2, TBC1D29P, KIF6, COL28A1, FGGY,
CHRNA7, TTC7B, FAM241A, BLOC1S6, ABCA9, ZNF37BP, TMEM45A, CA5A, RP11-203I2.2, AC004813.1, TTC34, RP11-192H23.4, HHLA1, WDPCP, AC008565.1, ZNF555, CDC27P1, CACNB4, ZNF705G, CDH8, OR7E94P, CTC-281F24.3, USH2A, HERC2P4, TCTN1,
SLC38A9, USP33, RILPL2, B4GALNT2, SLC35E3, CFAP54, GOLGA8F, ZNF445, ZNF571, ATP9B, BBS5, OR11A1, EPS15P1, ROCK1P1, ZDHHC15, ZNF667, NEGR1, CDC27P3, SHPRH, CYP3A5, FAM153B, PPIP5K2, AC017081.1, AC017081.3, FRK,
USP17L11, SLC9A4, XKR4, KCNK6, FTO, RP11-726G1.1, NQO2, RP11-432M8.5, SLC2A5, NOPCHAP1, AC009299.4, SHISA9, KCNV1, MTCO1P1, GTF2IP13, AKR1B15, HINFP, LCN15, SYCP1, TPTEP1, PUS7L, LRRC57, SLC22A8, ANKRD30BP2, LINC00680,
ADAM32, GRIN2B, GOLGA6A, CCDC144A, TCP10L3, CEP43, KATNAL2, ABCC12, NAPG, ZNF773, TPTE2P2, STRC, NEDD4, USP6, RAB6C-AS1, CYP2E1, SSBP2, FOXL2NB, NOS2P3, RP11-646I6.3, RP11-226E21.4, ZNF675, CMSS1, EIF4E, ELOC
